Transcription factor: LMNA (lamin A/C)
Species: Homo sapiens
Database: TransmiR v3, ChIP-seq

Level 1: binding at a predicted promoter (85):
hsa-mir-146a, hsa-mir-4796, hsa-mir-3128, hsa-mir-4674, hsa-mir-1284, hsa-mir-12136, hsa-mir-3919, hsa-mir-29c, hsa-mir-125b-1, hsa-mir-1305, hsa-mir-649, hsa-mir-28, hsa-mir-5692b, hsa-mir-6724-4, hsa-mir-3159, hsa-mir-6090, hsa-mir-6762, hsa-mir-3180-3, hsa-mir-9986, hsa-mir-619, hsa-mir-8075, hsa-mir-4465, hsa-mir-3188, hsa-mir-1293, hsa-mir-3124,
hsa-mir-486-1, hsa-mir-5787, hsa-mir-198, hsa-mir-6843, hsa-mir-3648-1, hsa-mir-1538, hsa-mir-3648-2, hsa-let-7d, hsa-mir-4492, hsa-mir-5584, hsa-mir-1302-3, hsa-let-7a-1, hsa-mir-1537, hsa-mir-4289, hsa-mir-7850, hsa-mir-6859-2, hsa-mir-10396a, hsa-mir-6724-3, hsa-mir-6724-1, hsa-mir-181b-2, hsa-mir-568, hsa-mir-4477b, hsa-mir-3142, hsa-mir-584, hsa-mir-6505,
hsa-mir-30b, hsa-mir-4477a, hsa-mir-30d, hsa-let-7f-1, hsa-mir-1302-10, hsa-mir-663a, hsa-mir-181a-2, hsa-mir-1302-2, hsa-mir-7973-2, hsa-mir-4746, hsa-mir-661, hsa-mir-613, hsa-mir-6730, hsa-mir-603, hsa-mir-1234, hsa-mir-4435-1, hsa-mir-29b-2, hsa-mir-6814, hsa-mir-8078, hsa-mir-8089, hsa-mir-10401, hsa-mir-4632, hsa-mir-4515, hsa-mir-181c, hsa-mir-4292,
hsa-mir-548u, hsa-mir-7846, hsa-mir-3180-1, hsa-mir-3605, hsa-mir-10526, hsa-mir-6724-2, hsa-mir-6889, hsa-mir-6828, hsa-mir-10396b, hsa-mir-181d

Level 2: binding at a promoter supported by high-throughput data (71):
hsa-let-7a-2, hsa-let-7e, hsa-mir-100, hsa-mir-103a-1, hsa-mir-1248, hsa-mir-125a, hsa-mir-1273c, hsa-mir-1278, hsa-mir-1296, hsa-mir-1302-11, hsa-mir-149, hsa-mir-1825, hsa-mir-199a-1, hsa-mir-210, hsa-mir-26b, hsa-mir-3115, hsa-mir-3121, hsa-mir-3134, hsa-mir-3177, hsa-mir-3610, hsa-mir-4295, hsa-mir-4451, hsa-mir-4461, hsa-mir-4485, hsa-mir-4498,
hsa-mir-4506, hsa-mir-4637, hsa-mir-4647, hsa-mir-4673, hsa-mir-4688, hsa-mir-4721, hsa-mir-4786, hsa-mir-4804, hsa-mir-5001, hsa-mir-5006, hsa-mir-5009, hsa-mir-5091, hsa-mir-5094, hsa-mir-548ar, hsa-mir-548d-1, hsa-mir-548s, hsa-mir-5697, hsa-mir-6125, hsa-mir-614, hsa-mir-620, hsa-mir-6511a-1, hsa-mir-6770-1, hsa-mir-6770-3, hsa-mir-6776, hsa-mir-6802,
hsa-mir-6803, hsa-mir-6804, hsa-mir-6816, hsa-mir-6827, hsa-mir-6831, hsa-mir-6832, hsa-mir-6849, hsa-mir-6852, hsa-mir-6853, hsa-mir-6859-1, hsa-mir-6859-3, hsa-mir-6866, hsa-mir-6881, hsa-mir-6892, hsa-mir-711, hsa-mir-762, hsa-mir-765, hsa-mir-8085, hsa-mir-937, hsa-mir-939, hsa-mir-99b
